cerebellum lateral part ventricular layer
Mus musculus, Alliance of Genome Resources curated wild-type expression

Identifier: EMAPA:25086
Parent terms: is a cerebellum ventricular layer; part of cerebellum lateral part
Aspect: anatomical structure

Genes expressed here (2):
- Slitrk5 (SLIT and NTRK-like family, member 5): (TS26, RNA in situ) PMID:19924824
- Wls (wntless WNT ligand secretion mediator): (TS26, RNA in situ) PMID:25209290
